Organism: Drosophila melanogaster
Source: FlyEnrichr library KEGG 2019
Set type: genes taking part in a curated pathway

Genes (54):
Nmdar2 CCHa2-R AdoR alphaTry Try29F CG8916 TkR86C CCKLR-17D1 mAChR-A CCHa1-R iotaTry Grd 5-HT2A TkR99D 5-HT1B mGluR thetaTry PK2-R2 mAChR-C gammaTry baz Rdl zetaTry Nmdar1 Lgr3
GABA-B-R3 Dh44-R2 betaTry PK1-R 5-HT2B SIFaR CapaR deltaTry Dh31-R 5-HT1A Dop2R etaTry CG33159 CG33160 Dh44-R1 GABA-B-R2 Lcch3 CCKLR-17D3 AkhR Tspo Dop1R1 GABA-B-R1 CG30031 epsilonTry 5-HT7
PK2-R1 Dop1R2 mAChR-B Lgr1

Gene list: Neuroactive ligand-receptor interaction
